Preauricular Tag, Isolated, Autosomal Dominant, 1
Homo sapiens, Rat Genome Database disease ontology annotations

A preauricular tag is a small excrescence of skin that contains elastic cartilage most commonly located anterior to the tragus, although it can be located on different regions of the ear helix and/or face.

Identifier: DOID:9000629
Synonyms: accessory auricle; accessory tragus; preauricular appendage; PREAURICULAR SKIN TAG
Parent terms: is a auditory system disease; is a skin tag
Evidence codes: IAGP association of genotype and phenotype

Genes annotated directly (21):
- ANKRD11 (ankyrin repeat domain 11): IAGP from ClinVar PMID:25741868
- CENPF (centromere protein F): IAGP from ClinVar PMID:25741868
- CREBBP (CREB binding lysine acetyltransferase): IAGP from ClinVar PMID:25741868
- CYFIP2 (cytoplasmic FMR1 interacting protein 2): IAGP from ClinVar PMID:21107423
- EP300 (EP300 lysine acetyltransferase): IAGP from ClinVar PMID:25741868
- FGFR3 (fibroblast growth factor receptor 3): IAGP from ClinVar PMID:28492532
- FRRS1L (ferric chelate reductase 1 like): IAGP from ClinVar PMID:23056405
- H3-3A (H3.3 histone A): IAGP from ClinVar PMID:25741868
- KIF1A (kinesin family member 1A): IAGP from ClinVar PMID:25741868
- LAMA5 (laminin subunit alpha 5): IAGP from ClinVar PMID:25741868; IAGP from ClinVar PMID:28492532
- MAP2K1 (mitogen-activated protein kinase kinase 1): IAGP from ClinVar PMID:25741868
- OGT (O-linked N-acetylglucosamine (GlcNAc) transferase): IAGP from ClinVar; IAGP from ClinVar PMID:25741868
- OTOA (otoancorin): IAGP from ClinVar PMID:28492532
- PRMT7 (protein arginine methyltransferase 7): IAGP from ClinVar PMID:25741868
- PUF60 (poly(U) binding splicing factor 60): IAGP from ClinVar PMID:25741868
- RBBP5 (RB binding protein 5, histone lysine methyltransferase complex subunit): IAGP from ClinVar PMID:25741868
- SALL1 (spalt like transcription factor 1): IAGP from ClinVar PMID:10533063
- SAMD9 (sterile alpha motif domain containing 9): IAGP from ClinVar PMID:28492532
- SETD5 (SET domain containing 5): IAGP from ClinVar PMID:25741868
- UBE3B (ubiquitin protein ligase E3B): IAGP from ClinVar PMID:25741868
- WBP11 (WW domain binding protein 11): IAGP from ClinVar PMID:25741868

Genes annotated directly: IAGP from ClinVar (4):
CHD8, KANSL1, SETD2, ZBTB20
